Organism: Danio rerio
Source: Gene Ontology annotations
Aspect: biological process
Evidence codes: IEA electronic annotation; ISS sequence or structural similarity

Genes annotated directly (2):
- caprin2 (caprin family member 2): involved in, ISS
- obsl1b (obscurin like cytoskeletal adaptor 1b): involved in, IEA

GO term: positive regulation of dendrite morphogenesis
Any process that activates or increases the frequency, rate or extent of dendrite morphogenesis.
Identifier: GO:0050775
Synonyms: up regulation of dendrite morphogenesis; up-regulation of dendrite morphogenesis; upregulation of dendrite morphogenesis
Parent terms: is a positive regulation of cell morphogenesis; is a positive regulation of cell projection organization; is a regulation of dendrite morphogenesis; is a positive regulation of neurogenesis
Regulates: positively regulates dendrite morphogenesis
Child terms with annotated genes: positive regulation of dendritic spine morphogenesis (1)
